GO term: base-excision repair
Species: Rattus norvegicus
Database: Gene Ontology annotations
Description: In base excision repair, an altered base is removed by a DNA glycosylase enzyme, followed by excision of the resulting sugar phosphate. The small gap left in the DNA helix is filled in by the sequential action of DNA polymerase and DNA ligase.
Identifier: GO:0006284
Synonyms: BER
Parent terms: is a DNA repair
Child terms with annotated genes: base-excision repair, AP site formation (5); base-excision repair, gap-filling (6); telomere maintenance via base-excision repair (1)
Aspect: biological process
Evidence codes: IBA biological aspect of ancestor; IDA direct assay; IEA electronic annotation; ISO sequence orthology; ISS sequence or structural similarity; TAS traceable author statement

Genes annotated directly (18):
- Mpg (N-methylpurine-DNA glycosylase): acts upstream of or within, ISO | involved in, IEA; IBA
- Mutyh (mutY DNA glycosylase): involved in, IEA; IBA
- Ung (uracil-DNA glycosylase): involved in, TAS PMID:11292851; IDA PMID:12167490; TAS PMID:15297456; IEA; 1 more
- Smug1 (single-strand-selective monofunctional uracil-DNA glycosylase 1): involved in, IDA PMID:12718543; IEA; IBA; ISO
- Huwe1 (HECT, UBA and WWE domain containing E3 ubiquitin protein ligase 1): involved in, ISS; IBA; ISO
- Hmga2 (high mobility group AT-hook 2): involved in, ISS; IEA; ISO
- Parp2 (poly (ADP-ribose) polymerase 2): acts upstream of or within, ISO
- Parp1 (poly (ADP-ribose) polymerase 1): acts upstream of or within, ISO
- Rpa3 (replication protein A3): involved in, IBA; ISO
- Slc25a16 (solute carrier family 25 member 16): involved in, ISS
- Neil3 (nei-like DNA glycosylase 3): involved in, IEA; IBA; ISO
- Polg (DNA polymerase gamma, catalytic subunit): involved in, ISS; ISO
- Xrcc1 (X-ray repair cross complementing 1): involved in, TAS PMID:11056294; IDA PMID:17412650; IEA; IBA; 1 more
- Rpa2 (replication protein A2): involved in, ISS; ISO
- Ogg1 (8-oxoguanine DNA glycosylase): acts upstream of or within, ISO | involved in, IDA PMID:9801319; IEA
- Polb (DNA polymerase beta): involved in, TAS PMID:12388548; ISS; IBA; IEA; 1 more
- Dna2 (DNA replication helicase/nuclease 2): involved in, ISS
- Apex1 (apurinic/apyrimidinic endodeoxyribonuclease 1): involved in, IBA; ISO

Genes annotated directly: involved in, IBA (5):
ENSRNOG00000063954, Apex2l1, Apex2, Rpa3l1, Pnkp

Genes annotated directly: involved in, ISO (7):
Hmga1, Hmgb1, Lig1, Lig4, Rpa1, Rps3, Wrn

Genes annotated directly: involved in, IEA; ISO (8):
- Ercc6 (ERCC excision repair 6, chromatin remodeling factor)
- Lig3 (DNA ligase 3)
- Neil1 (nei-like DNA glycosylase 1)
- Polq (DNA polymerase theta)
- Sirt6 (sirtuin 6)
- Tdg (thymine-DNA glycosylase)
- Usp47 (ubiquitin specific peptidase 47)
- Xrcc4 (X-ray repair cross complementing 4)

Genes annotated directly: involved in, IEA (4):
Fen1 Neil2 Nthl1 Rps3l1

Further genes annotated to more specific terms (5):
- Ercc5 (ERCC excision repair 5, endonuclease)
- Pcna (proliferating cell nuclear antigen)
- Pold1 (DNA polymerase delta 1, catalytic subunit)
- Pole (DNA polymerase epsilon, catalytic subunit)
- Poll (DNA polymerase lambda)
